Adipose-L2-hEndoS1
Homo sapiens, Enrichr library Azimuth 2023

Set type: marker genes of a cell type
Resource: https://azimuth.hubmapconsortium.org/

Genes (9):
ANO2, ZNF385D, AQP1, SNTG2, VWF, TPO, ACKR1, ADAMTS9, RYR3
